# evasion

Organism: Homo sapiens
Source: Harmonizome dataset GeneRIF Biological Term Annotations
Set type: biological term
Association: gene-biological term associations from literature-supported statements describing functions of genes
Measurement: association by literature curation

Genes (90):
ABCB5 AIMP1 ALOX15 BCL2 BCL2L1 BNIP3 BST2 C1QBP C3 C4BPA CASP8 CD1D CD274 CD4 CD44 CD47 CD80 CD86 CEBPB CFH CFL1 CR2 DEFB4A DMP1 ERBB2
F3 FAS FASLG FGF2 FN1 FOXP3 GBP1 GNL3 GPR65 GSK3B GZMB HBEGF HIF1A HLA-A HLA-B HLA-G HSP90AA1 ICOSLG IFNA1 IFNB1 IFNG IFNGR1 IGF1R IGHG1 IL10
IRF7 JAK1 KLRK1 KRAS LAIR1 LCN2 LGALS3BP MCL1 MIR15A MIR16-1 MIR25 NANOG NCR2 PABPC1 PCNA PDCD1 PDCD1LG2 PLG PRDM14 PVR RAE1 RGS16 RIGI SERPINB9 SLPI
SOCS2 SOX2 SPP1 STAT3 STING1 TAP1 TBK1 TLR4 TLR7 TNF TNFRSF10A TNFRSF14 TP53 VTCN1 VTN
